Phenotype: adhesion: decreased (carvacrol)
Species: Candida albicans SC5314
Database: Candida Genome Database phenotype annotations
Parent terms: is a adhesion: decreased

Genes whose perturbation gives this phenotype (1):
- ARO1 (Aro1p): repressible, heterozygous diploid, classical genetics, Under repressive conditions and in the presence of carvacol PMID:39918333
